Curated Gene Ontology annotations of one organism
Evidence codes: ISS sequence or structural similarity

mitochondrial inner membrane (cellular component, GO:0005743)
- MT-CYB (Cytochrome b): located in, ISS

Organism: Lepus alleni
